Relations of Homo sapiens UTS2B in MSigDB transcription factor motif sets, through Pathway Commons

UTS2B has its expression controlled by ESRRA; JUN; LHX3; MEF2A; PRRX2; VSX1.